Kinase: TGFBR1 (transforming growth factor beta receptor 1)
Species: Homo sapiens
Database: KEA3, Cheng.PPI library
Content: binding partners compiled by Cheng and colleagues

Interacting proteins (153):
ACVR1, ACVRL1, AMHR2, ANAPC5, AP2B1, ARHGAP15, ARHGAP31, ARHGEF6, ARL4D, ARL8B, ASH2L, AURKB, BMPR1B, BMPR2, CAV1, CD44, CDC20, CDC42EP4, CDK14, CDK4, CDK6, CDKL1, CHN1, CHN2, CHUK,
CLU, CSNK1A1, CSNK2A2, CTNNB1, CUL5, DAB2, DCAF12, DCAF6, DUSP13B, EIF2AK4, ELAVL1, ENC1, ENG, EP300, FANCL, FBXL12, FBXO34, FNTA, FTL, GNA13, GNB3, HSP90AA1, HSPA4, IKBKB, ITCH,
ITK, KCNK18, KLHL1, KLHL35, LIMS1, MAP3K7, MAPK14, MYO3A, MYOC, NEK6, NEK8, NKIRAS1, NUAK2, NUP37, OCLN, OSR1, OXSR1, PAK1, PARD6A, PIK3R1, PIK3R2, PLEK, PLEKHB1, PLEKHJ1, PML,
PPP2R2A, PPP3CC, PPP6C, PREB, PREX2, PRPF4, RAB13, RAB25, RAB33B, RAB34, RAB38, RAB3B, RAB6B, RAN, RAP2A, RASD2, RASL12, RGS19, RHEBL1, RHOA, RHOD, RHOG, RHOH, RHOJ, RHPN2,
RNF146, RNF5, RPAP3, RRH, RTKN, SALL1, SAMD8, SAT2, SKAP2, SKI, SKIC8, SKIL, SMAD1, SMAD2, SMAD3, SMAD4, SMAD6, SMAD7, SMURF1, SMURF2, SNX6, SOCS6, SQSTM1, STK35, STRAP,
STUB1, STX8, STYXL1, TGFB1, TGFB2, TGFB3, TGFBR2, TGFBRAP1, TNNT1, TRAF6, TRAP1, TSSK1B, TSSK4, TTC27, TTPAL, UBD, UBE2E3, UBE2Z, UBXN1, USP11, USP15, USP4, VEPH1, WDR13, WDR33,
XIAP, YWHAZ, ZFYVE9
